PD237394
Homo sapiens, Probes & Drugs

Targets (4):
- ANPEP (alanyl aminopeptidase, membrane): biochemical pActivity 6.64
- ERAP1 (endoplasmic reticulum aminopeptidase 1): biochemical pActivity 4.76
- ERAP2 (endoplasmic reticulum aminopeptidase 2): biochemical pActivity 4.89
- IL1RN (interleukin 1 receptor antagonist): biochemical pActivity 5.66
